Organism: Homo sapiens
Source: Enrichr library GWAS Catalog 2025
Set type: genes mapped to variants associated with a trait
Resource: https://www.ebi.ac.uk/gwas

Genes (14):
DFFB, KRR1, POGZ, PSMB4, COX7C, SELENBP1, LRRC47, CEP104, EDIL3, EPHA6, PHLDA1, CCDC27, ANK2, EYS

Gene list: BLOOD TRACE ELEMENT (CU LEVELS)
